Set: cajal body
Species: Homo sapiens
Database: Harmonizome dataset GO Cellular Component Annotations 2015
Description: A class of nuclear body, first seen after silver staining by Ramon y Cajal in 1903, enriched in small nuclear ribonucleoproteins, and certain general RNA polymerase II transcription factors; ultrastructurally, they appear as a tangle of coiled, electron-dense threads roughly 0.5 micrometers in diameter; involved in aspects of snRNP biogenesis; the protein coilin serves as a marker for Cajal bodies. Some argue that Cajal bodies are the sites for preassembly of transcriptosomes, unitary particles involved in transcription and processing of RNA. (Gene Ontology, GO_0015030)
Link: http://amigo.geneontology.org/amigo/term/GO:0015030
Set type: cellular component

Genes (46):
AK6, ANKS1B, CDK2, COIL, DDX42, DDX46, DKC1, EAF1, EFTUD2, ELL, FBL, FRG1, GAR1, HINFP, HSPB7, ICE1, ICE2, ISG20, LSG1, LSM10, NHP2, NOLC1, NOP10, NOP58, NPAT,
OIP5, PHAX, PRPF3, PRPF31, PRPF4, RDM1, SART1, SART3, SHQ1, SIRAL1, SMNDC1, SNRPC, SRRM2, TGS1, TRIM22, USPL1, WRAP53, XPO1, ZC3H8, ZNF473, ZPR1
